GO term: apicolateral plasma membrane
Species: Macaca mulatta
Database: Gene Ontology annotations
Description: The apical end of the lateral plasma membrane of epithelial cells.
Identifier: GO:0016327
Synonyms: apical lateral plasma membrane
Parent terms: is a plasma membrane region
Aspect: cellular component
Evidence codes: IBA biological aspect of ancestor; IEA electronic annotation; ISS sequence or structural similarity

Genes annotated directly (2):
- CXADR (CXADR Ig-like cell adhesion molecule): located in, IEA; ISS
- MTCL1 (microtubule crosslinking factor 1): is active in, IBA

Genes annotated directly: located in, IEA (15):
MPDZ, TMEM114, OCLN, FZD6, SLC28A2, CLDN3, CLDN6, CRB2, CTNNB1, KRT19, CLDN7, PALM, CDC45, CLDN8, CDH2
